# CJM

Organism: Homo sapiens
Source: Harmonizome dataset CCLE Cell Line Gene Mutation Profiles
Set type: cell line
Association: gene-cell line associations by mutation of gene in cell line
Measurement: gene mutation by hybrid capture sequencing

A immortal human cell line cell that has the characteristics: Human cell line derived from metastasis of cancer occurred in oral cavity, the same patient as T3M-1 Clone2 and T3M-1 Cl-10. (Cell Line Ontology, CLO_0050092)

Genes (98):
PDE4DIP, MAP3K14, SS18L1, ADAM28, ITGB1, CARD9, KTN1, TTBK2, RPL22, MAF, MAPK1, ERCC6, ILK, KMT2C, CCNT1, CD44, DYRK1A, LAMA1, DSTYK, CTBP2, MARK3, ADGRG4, TAOK3, TP53, CNTN5,
ITPR2, CASP8, KAT6A, WNK3, RASGRF1, ALPK1, FANCD2, NEK3, RPS6KA5, BRCA1, CSF2, UNC13C, NR1H2, KAT6B, GRIA3, CEP43, VEGFC, MAP2K1, CACNB2, CNTN6, DNMT3B, AKAP12, NFIA, PRKCZ, AKAP9,
MIEN1, FN1, MYH11, FLI1, TCF12, HNF1A, GUCY2C, CXCL12, VPS13B, RIF1, NCOA2, UBE3B, CLTCL1, PXK, IRAK2, NUP98, NACA, HASPIN, PAX3, ACKR3, AAK1, ETV1, NFKBIA, TGFB2, TYK2,
PCDH15, NCAM1, HIF1A, LHFPL6, CASP2, AFDN, EPHA6, ANAPC5, TCF3, RHOA, PIK3C2A, MYLK, STK31, TCEA1, TRPS1, EP300, TTN, HRAS, HIPK1, RECQL4, MAP3K1, STAT5B, KLK7
